Compound: Fulacimstat
Species: Homo sapiens
Database: Probes & Drugs

Targets (4):
- CYP2C9 (cytochrome P450 family 2 subfamily C member 9): biochemical pActivity 4.68
- CMA1 (chymase 1): inhibitor; biochemical pActivity 8.4; drug target
- CTSG (cathepsin G): biochemical pActivity 6.85
- CYP2C8 (cytochrome P450 family 2 subfamily C member 8): biochemical pActivity 5.38
